Organism: Rattus norvegicus
Source: Alliance of Genome Resources disease annotations
Evidence codes: IEA electronic annotation

Associated genes (1):
- Ubap1 (ubiquitin-associated protein 1): implicated via orthology, IEA based on UBAP1 (Hsa), Ubap1 (Mmu)

Disease: hereditary spastic paraplegia 80
A hereditary spastic paraplegia characterized by juvenile-onset of progressive spasticity and hyperreflexia affecting mainly the lower limbs that has material basis in heterozygous mutation in the UBAP1 gene on chromosome 9p13.3.
Identifier: DOID:0112341
Synonyms: autosomal dominant spastic paraplegia 80; SPG80; UBAP1-related condition
Parent terms: is a autosomal dominant disease; is a hereditary spastic paraplegia
